# neuregulin receptor activity (GO:0038131)

Organism: Homo sapiens
Source: miEAA, GO Annotations indirect mature

microRNAs (57):
hsa-miR-125a-5p, hsa-miR-125b-5p, hsa-miR-1276, hsa-miR-143-3p, hsa-miR-143-5p, hsa-miR-145-5p, hsa-miR-146a-5p, hsa-miR-146b-5p, hsa-miR-1908-5p, hsa-miR-193a-3p, hsa-miR-199a-5p, hsa-miR-19a-3p, hsa-miR-205-5p, hsa-miR-2113, hsa-miR-219a-2-3p, hsa-miR-22-3p, hsa-miR-221-3p, hsa-miR-24-3p, hsa-miR-301a-5p, hsa-miR-302b-3p, hsa-miR-302d-3p, hsa-miR-3186-5p, hsa-miR-323b-3p, hsa-miR-331-3p, hsa-miR-33a-3p,
hsa-miR-3679-3p, hsa-miR-372-3p, hsa-miR-4311, hsa-miR-4328, hsa-miR-4446-5p, hsa-miR-4651, hsa-miR-4698, hsa-miR-4732-5p, hsa-miR-4767, hsa-miR-548e-5p, hsa-miR-5701, hsa-miR-583, hsa-miR-592, hsa-miR-597-5p, hsa-miR-608, hsa-miR-6507-5p, hsa-miR-663a, hsa-miR-6751-5p, hsa-miR-6752-5p, hsa-miR-6787-5p, hsa-miR-6801-3p, hsa-miR-6803-5p, hsa-miR-6810-3p, hsa-miR-6820-5p, hsa-miR-6826-3p,
hsa-miR-6832-5p, hsa-miR-6835-5p, hsa-miR-6842-5p, hsa-miR-6870-5p, hsa-miR-7109-3p, hsa-miR-7110-5p, hsa-miR-8063
